Set: morpholino
Species: Homo sapiens
Database: Harmonizome dataset GeneRIF Biological Term Annotations
Set type: biological term
Association: gene-biological term associations from literature-supported statements describing functions of genes
Measurement: association by literature curation

Genes (12):
- ATM (ATM serine/threonine kinase)
- CD47 (CD47 molecule)
- CTSS (cathepsin S)
- F2RL1 (F2R like trypsin receptor 1)
- FKRP (fukutin related protein)
- FLT1 (fms related receptor tyrosine kinase 1)
- GABARAP (GABA type A receptor-associated protein)
- GDF6 (growth differentiation factor 6)
- HBEGF (heparin binding EGF like growth factor)
- IK (IK cytokine)
- MCL1 (MCL1 apoptosis regulator, BCL2 family member)
- SRA1 (steroid receptor RNA activator 1)
